# thrombosis

Organism: Caenorhabditis elegans
Source: Alliance of Genome Resources disease annotations
Evidence codes: IEA electronic annotation

A vascular disease caused by the formation of a blood clot inside a blood vessel, obstructing the flow of blood through the circulatory system.

Associated genes (37):
- cyp-13A6 (Putative cytochrome P450 CYP13A6): implicated via orthology, IEA based on Tbxas1 (Rno)
- gsnl-1 (Gelsolin-like protein 1): implicated via orthology, IEA based on GSN (Hsa)
- srp-6 (Serpin domain-containing protein): implicated via orthology, IEA based on Serpinc1 (Rno)
- tag-290 (BPTI/Kunitz inhibitor domain-containing protein): implicated via orthology, IEA based on TFPI (Hsa)
- Y55F3BR.2 (BPTI/Kunitz inhibitor domain-containing protein;EB domain-containing protein): implicated via orthology, IEA based on TFPI (Hsa)
- cyp-13A2 (Putative cytochrome P450 CYP13A2): implicated via orthology, IEA based on Tbxas1 (Rno)
- cyp-13A1 (Putative cytochrome P450 CYP13A1): implicated via orthology, IEA based on Tbxas1 (Rno)
- cyp-13A10 (Putative cytochrome P450 CYP13A10): implicated via orthology, IEA based on Tbxas1 (Rno)
- srp-8 (Serpin domain-containing protein): marker via orthology, IEA based on SERPINA5 (Hsa); IEA based on SERPINE1 (Hsa) | implicated via orthology, IEA based on SERPINC1 (Hsa), SERPINE1 (Hsa), Serpinc1 (Rno); IEA based on SERPINE1 (Hsa)
- cyp-13A12 (Cytochrome P450): implicated via orthology, IEA based on Tbxas1 (Rno)
- cyp-13A11 (Cytochrome P450): implicated via orthology, IEA based on Tbxas1 (Rno)
- F15E6.6 (Xanthine dehydrogenase): implicated via orthology, IEA based on Xdh (Rno)
- age-1 (Phosphatidylinositol 3-kinase age-1): implicated via orthology, IEA based on Pik3cb (Rno)
- acn-1 (Inactive angiotensin-converting enzyme-related protein): implicated via orthology, IEA based on Ace2 (Rno)
- cyp-25A2 (Cytochrome P450): implicated via orthology, IEA based on Tbxas1 (Rno)
- cyp-13A3 (Putative cytochrome P450 CYP13A3): implicated via orthology, IEA based on Tbxas1 (Rno)
- K03B8.6 (uncharacterized protein): implicated via orthology, IEA based on MMP9 (Hsa) | marker via orthology, IEA based on Mmp9 (Rno)
- cyp-13A7 (Putative cytochrome P450 CYP13A7): implicated via orthology, IEA based on Tbxas1 (Rno)
- C54G4.4 (Sushi, von Willebrand factor type A, EGF and pentraxin domain-containing protein 1): implicated via orthology, IEA based on Apoh (Rno)
- mthf-1 (putative methylenetetrahydrofolate reductase (NADPH)): implicated via orthology, IEA based on MTHFR (Hsa)
- pat-3 (Integrin beta pat-3): implicated via orthology, IEA based on ITGB3 (Hsa)
- cyp-13B2 (Cytochrome P450): implicated via orthology, IEA based on Tbxas1 (Rno)
- cyp-13A5 (Putative cytochrome P450 CYP13A5): implicated via orthology, IEA based on Tbxas1 (Rno)
- xdh-1 (xanthine dehydrogenase): implicated via orthology, IEA based on Xdh (Rno)
- mlt-11 (Papilin): implicated via orthology, IEA based on TFPI (Hsa)
- zmp-5 (Peptidase metallopeptidase domain-containing protein): implicated via orthology, IEA based on MMP1 (Hsa), MMP3 (Hsa), Mmp2 (Rno) | marker via orthology, IEA based on Mmp2 (Rno), Mmp3 (Rno)
- zmp-2 (Matrix metalloproteinase-B): marker via orthology, IEA based on Mmp9 (Rno)
- cyp-13A4 (Putative cytochrome P450 CYP13A4): implicated via orthology, IEA based on Tbxas1 (Rno)
- zmp-3 (Matrix metalloproteinase-C): marker via orthology, IEA based on Mmp9 (Rno)
- zmp-6 (Peptidase metallopeptidase domain-containing protein): implicated via orthology, IEA based on MMP3 (Hsa) | marker via orthology, IEA based on Mmp3 (Rno)
- cyp-13B1 (Putative cytochrome P450 cyp-13B1): implicated via orthology, IEA based on Tbxas1 (Rno)
- T15B7.1 (Fibrinogen C-terminal domain-containing protein): implicated via orthology, IEA based on FGB (Hsa)
- srp-2 (Serpin domain-containing protein): marker via orthology, IEA based on SERPINE1 (Hsa), Serpine1 (Rno) | implicated via orthology, IEA based on SERPINE1 (Hsa); IEA based on SERPINE1 (Hsa), Serpinc1 (Rno), Serpine1 (Rno)
- cyp-13A8 (Putative cytochrome P450 CYP13A8): implicated via orthology, IEA based on Tbxas1 (Rno)
- hif-1 (Hypoxia-inducible factor 1;PAS domain-containing protein): marker via orthology, IEA based on Hif1a (Rno)
- gad-3 (putative aldehyde oxidase gad-3): implicated via orthology, IEA based on Xdh (Rno)
- srp-7 (Serpin domain-containing protein): implicated via orthology, IEA based on SERPINC1 (Hsa), Serpinc1 (Rno)

Further genes annotated to more specific terms (13):
daf-2, gpx-3, gpx-4, gpx-5, irk-3, klo-1, klo-2, let-756, mec-6, poml-2, poml-3, poml-4, W01C8.5

Identifier: DOID:0060903
Synonyms: Blood Clot; Blood Clots; Thromboses; Thrombus
Parent terms: is a vascular disease; is a Embolism and Thrombosis
Child terms with annotated genes: heparin cofactor II deficiency (1); Venous Thrombosis (11); Intracranial Embolism and Thrombosis (6)
